Organism: Sus scrofa
Source: Gene Ontology annotations
Aspect: biological process
Evidence codes: IEA electronic annotation

Genes annotated directly (1):
- ZDHHC7 (zinc finger DHHC-type palmitoyltransferase 7): involved in, IEA

Further genes annotated to more specific terms (4):
CTNND1, DSG3, PECAM1, VCL

GO term: regulation of protein localization to cell-cell junction
Any process that modulates the frequency, rate or extent of protein localization to cell-cell junction.
Identifier: GO:0150106
Parent terms: is a regulation of protein localization
Regulates: regulates protein localization to cell-cell junction
Child terms with annotated genes: positive regulation of protein localization to cell-cell junction (3); regulation of protein localization to adherens junction (2)
